immune response in brain or nervous system
Danio rerio, Gene Ontology annotations

An immune response taking place in the brain or nervous system.

Identifier: GO:0002383
Parent terms: is a organ or tissue specific immune response
Aspect: biological process
Evidence codes: IMP mutant phenotype

Genes annotated directly (1):
- csf1ra (colony stimulating factor 1 receptor, a): acts upstream of or within, IMP PMID:28844797
